defense response to Gram-negative bacterium
Xenopus laevis, Gene Ontology annotations

Reactions triggered in response to the presence of a Gram-negative bacterium that act to protect the cell or organism.

Identifier: GO:0050829
Synonyms: defence response to Gram-negative bacteria; defence response to Gram-negative bacterium; defense response to Gram-negative bacteria
Parent terms: is a defense response to bacterium
Aspect: biological process
Evidence codes: IEA electronic annotation

Genes annotated directly (3):
- bpi.4.L (bactericidal permeability increasing protein, gene 4 L homeolog): acts upstream of or within, IEA
- bpi.L (bactericidal permeability increasing protein (provisional) L homeolog): acts upstream of or within, IEA
- bpi5.L (bactericidal permeability increasing protein 5 L homeolog): acts upstream of or within, IEA
